Organism: Homo sapiens
Source: Harmonizome dataset TargetScan Predicted Nonconserved microRNA Targets
Set type: microRNA
Association: target gene-microRNA associations predicted using nonconserved miRNA seed sequences
Measurement: association by computational motif search

Genes (287):
USP46, ASB5, TRPC3, TIAM2, GNAI1, EDA2R, PGBD3, FNBP1L, CDK7, CCDC180, STK26, DEPDC1B, DSEL, MAP4K5, AK9, ZNF284, ICE1, PRKDC, ELAPOR1, ENTHD1, ZNF254, CD302, BPTF, REDIC1, CD177,
ALDOB, CEP350, PIN4, MAP4K4, GOLGA5, ZNF436, PDCD2, BLZF1, DNAI4, PGBD2, SLC4A8, VWA5A, WDR17, BARX2, EIF1AD, HLA-G, MAGI1, PIKFYVE, LY75-CD302, PYM1, ACTG1, DNAJB7, PBLD, ITGA1, WDR33,
RAB32, SVIP, RCC2, TRIM37, CRIPTO, RASSF5, DYNC1I1, NAP1L1, NALCN, PPIA, CROT, CEP55, ZNF512, TACR1, TEAD3, CTSC, RBM46, UMPS, MIMS2, SAMD12, ZNF264, BCDIN3D, UCHL5, TTC32, ZDHHC7,
DST, JPH4, NYAP2, PARP9, ING3, BOD1L1, REEP3, GLIPR1, EYA4, TMEM185B, CBLN2, CLGN, ARF6, CERS2, ZNF784, WDR36, SH3TC1, UNC79, EXOSC3, CHRNA10, KCNJ2, HAS2, CA5B, ITGA4, RASSF3,
HEATR5A, GEMIN2, DDHD2, TLE4, MPO, ELMO1, SDR42E1, PRG2, EN2, RB1, TMEM144, KANSL3, CLDN10, GLG1, HIGD1A, TMEM220, FAM199X, TYRP1, ZNF805, HLA-E, LOX, ZNF845, U2AF1, SLC25A30, MAU2,
RMDN1, NUFIP1, ZNF813, AGA, PGLYRP4, APP, LAMP2, GOLGA8B, ELOVL7, SH3RF1, TNNI3K, SH3GLB1, BEND6, ADD3, FPGT-TNNI3K, NOTCH1, MPPED2, FASTKD2, ZNF761, PLPP3, ULBP1, TIGIT, SLC26A4, CHP2, POM121C,
SAR1A, SLC8A1, IRF2BP1, EXO5, CEP63, QPRT, STRBP, CAPN14, CABLES1, RUFY3, ZNF184, GORAB, PDIA6, ARHGEF38, RNF183, UQCC6, DNA2, AQP9, SLC7A11, NET1, METTL16, NKPD1, GIT2, PPIP5K2, WBP1,
AMER2, TEX15, STIM2, CALM1, FBXO34, ME3, ENDOD1, SKP1, DPH6, FAAP100, RNF103, SP100, EIF3F, ABCC5, MSL3, IDS, JPH1, FRZB, PLEK, NBEA, GRPEL2, BRIP1, PTGER3, C9orf40, TMEM63B,
SERPINB5, L3MBTL1, GOSR2, SPAG9, NPEPL1, ZNF226, INSYN2A, PNO1, SYT10, VAV2, GNA14, DOCK3, FASLG, PLA2R1, CCL11, TRNAU1AP, BST2, NKRF, RNF14, ARK2N, NRCAM, CYLD, ANO1, RALGPS2, AASS,
SERTM1, NEDD1, ADAMTS4, DDHD1, NR2C1, YTHDC2, DYNC1I2, ACTRT3, ZNF518A, ME2, ABCA1, GTF3C3, RHCE, PCNX1, CXCL3, ZFAND4, CD33, FZD1, GALM, RNF185, MYO5A, OSBPL6, CLEC1A, DAP3, RIC3,
MXRA7, PTPRC, PKDREJ, SLAIN1, HDDC3, HEATR5B, GXYLT1, UBE2Q2, PPARA, GRK3, DCAF10, ARHGEF6, DDX46, MTO1, EIF2A, ARHGAP42, SCP2, SYAP1, C1QTNF3, MACC1, IGFN1, SON, COP1, LRP8, ETV1,
KRR1, TFCP2, AMACR, PPEF1, ZBTB1, TUBA1A, CHMP2B, ARHGAP29, CDC42EP3, HMGCS1, ZNF234, SRSF6

Set: hsa-miR-1273d
Link: http://www.targetscan.org/cgi-bin/targetscan/vert_70/targetscan.cgi?mirg=hsa-miR-1273d
